Organism: Mus musculus
Source: miEAA, GO Annotations indirect mature

microRNAs (22):
- mmu-miR-134-5p
- mmu-miR-138-5p
- mmu-miR-466k
- mmu-miR-5046
- mmu-miR-712-5p
- mmu-miR-21a-5p
- mmu-miR-709
- mmu-miR-1901
- mmu-miR-200c-3p
- mmu-miR-466d-5p
- mmu-miR-692
- mmu-miR-337-3p
- mmu-miR-3971
- mmu-miR-758-3p
- mmu-miR-29b-3p
- mmu-miR-124-3p
- mmu-miR-1894-5p
- mmu-miR-466l-5p
- mmu-miR-5110
- mmu-miR-466i-5p
- mmu-miR-3473c
- mmu-miR-574-5p

microRNA set: forebrain neuron differentiation (GO:0021879)
